# germ plasm (GO:0060293)

Organism: Caenorhabditis elegans
Source: WormEnrichr library GO Cellular Component GeneRIF Predicted zscore
Set type: genes predicted for the term from their co-expression with genes already linked to it

Genes (200):
abi-1, acs-13, acs-4, aka-1, apx-1, C01F1.6, C06A1.4, C14B1.7, C27C12.3, C27D9.1, C32D5.10, C50B6.3, C50E3.5, C50F2.2, car-1, cbd-1, cdc-25.1, cdc-48.1, ced-3, cey-2, cey-3, cgh-1, chin-1, chs-1, cpb-1,
cpb-3, cpg-1, cye-1, D1044.6, daf-18, dagl-2, daz-1, deps-1, dgtr-1, dna-2, dog-1, ect-2, egg-1, egg-2, egg-3, egg-4, egg-6, elli-1, F19B10.5, F31F6.1, F31F6.2, F33G12.3, F45F2.10, F54E12.2, F55A11.7,
F56C9.3, gex-5, gfat-2, gla-3, gld-1, gld-3, gld-4, gldi-5, glh-2, glh-4, glp-1, gls-1, gon-14, gsox-1, gtbp-1, H04D03.2, H05L14.2, hcp-1, hpo-40, hrde-1, hrpk-1, hxk-1, icp-1, ifet-1, ima-2,
inpp-4B, inx-22, K09E3.7, K12D12.5, kca-1, kin-4, klp-19, larp-5, lat-1, let-711, let-99, lin-36, lotr-1, maph-1.2, maph-1.3, mask-1, mct-2, meg-1, meg-2, memi-1, memi-2, memi-3, mex-1, mex-5, mex-6,
mip-1, mip-2, mre-11, mrp-4, mrp-7, msh-6, nefr-1, nemp-1, nfx-1, nmy-2, nos-1, nos-3, npp-14, npp-7, npp-9, ntl-2.2, num-1, oma-2, oops-1, orc-1, par-3, parp-1, perm-1, pgap-1, pgl-3,
pid-5, plk-2, plk-3, pod-1, pqn-59, prg-1, ptc-1, ptr-2, puf-10, puf-11, puf-3, puf-5, puf-6, puf-7, puf-8, pup-2, R04D3.3, R07B7.2, R119.1, rad-54.L, rbm-26, rcor-1, rga-3, rict-1, rme-2,
rmh-1, rnp-8, rpn-1, samp-1, scc-1, sel-5, sep-1, set-9, smc-6, snpc-1.2, spn-4, sqv-5, sumv-1, sun-1, sup-17, syp-5, T11G6.5, T13F2.6, T19B4.5, T24D1.3, tbc-20, tdc-1, tpxl-1, uba-1, ufd-3,
usip-1, usp-4, usp-48, W05F2.6, W06B4.1, wago-1, wago-4, wdr-5.3, wee-1.3, xnd-1, xpc-1, xpf-1, Y41D4B.4, Y48G1C.8, Y53F4B.9, Y56A3A.16, Y57A10A.31, Y59A8B.21, Y65A5A.2, Y73B3A.1, zipt-7.1, ZK616.5, zwl-1, zyg-11, zyg-9
